# ELF2 human tf ARCHS4 coexpression

Organism: Homo sapiens
Source: Enrichr library ARCHS4 TFs Coexp
Set type: genes whose expression correlates most with the named gene across public RNA-seq samples
Resource: http://amp.pharm.mssm.edu/archs4

Genes (299):
AC004813.1, AC010287.1, AC110926.4, ACAP2, ACOT11, ADAMTSL3, ADGRF1, AFF4, AFG2B, AGO3, AGO4, AKAP13, AL023875.1, AL136097.1, AL356289.1, AL358852.1, ALPK1, ANKDD1A, ANKRD12, ANKRD20A3P, ANKRD36C, ANKRD44, AP000769.1, APAF1, ARGLU1,
ARHGAP26, ARSD, ASH1L, ATAD2B, ATM, ATP11B, BAZ2B, BCL2L14, BIRC6, BKGD, BLTP1, BNC2, BOD1L1, C2orf92, CALM1P2, CARD8, CASP8, CCDC122, CCDC125, CCDC27, CDC27, CEBPZOS, CEP350, CEP78, CFAP69,
CFLAR, CHD1, CHD2, CLN5, CNGA3, COQ5, CR1, CREBRF, CRIPT, CTB-133G6.1, CTD-2554C21.2, CUL3, CYB5R4, CYLD, DAB1, DAND5, DAPK2, DENND4A, DERL2, DICER1, DISC1, DMXL2, DNAAF19, DNAJB6, DNAJC24,
DOCK8, DRC10, DYDC1, DYRK1A, EBF3, EDEM3, EFCAB6, EN1, EPC1, F2RL3, FAM187A, FAM221A, FAM74A4, FAT3, FBXL20, FKBP9P1, FMR1, FTO, FYB1, GADL1, GARRE1, GLCE, GOLGA5P1, GOLGA8R, GPCPD1,
GVINP1, GYG2, HAPSTR1, HCG22, HELB, HERC1, HRH4, HSP90AA4P, HSPD1P5, HYI, IGLON5, INTS6, INTU, ISCA1, ITCH, JMJD1C, KAT6A, KCNJ6, KDM5A, KDM7A, KIAA1328, KIF27, KIF6, KLHL24, KLHL7,
KMT2A, KMT2C, KMT2E, LCOR, LMBR1L, LNPEP, LRCH2, LRRC37A7P, LRRC3B, LRRK2, LYST, MAP3K1, MARK3, MCTP2, MDM4, MED13L, MED15P9, MEFV, MGA, MILR1, MORC3, MPV17L, MTMR9, MYNN, MYO18A,
MYT1L, N4BP2L2, NAIP, NCBP1, NCK2, NIBAN1, NIPBL, NOCT, NPHP3, NUDT17, NYAP2, OBI1, OSBPL8, PARP8, PCGF3, PCMTD2, PCNX1, PDZRN4, PELI1, PHC3, PHF20L1, PIK3C3, PIK3CA, PIKFYVE, PLEKHM1P1,
PLIN5, POLR2J3, POMK, POU2F1, PPM1E, PTPRC, PXK, RABGAP1L, RASA1, RASGEF1B, RBM39, RBMXL2, RESF1, RFK, RGPD5, RHEBP1, RHNO1, RICTOR, RIPOR2, RNF169, RNPC3, ROCK1, RP11-1023L17.1, RP11-290L7.5, RP11-307A17.2,
RP11-437B10.1, RP11-455G16.1, RP11-484L7.2, RP11-529H22.1, RP13-88F20.1, RP6-159A1.2, RPAP2, RPL23AP77, RPL23AP87, RPL6P2, RPL6P21, RPS3AP43, RPS6KA6, RSRC2, RYBP, SBF2, SCAF11, SETX, SFPQ, SGCD, SH3YL1, SLC12A6, SLC4A7, SLC60A2, SLFN12L,
SLU7, SMAD4, SMCHD1, SMG1, SMIM18, SMIM31, SORL1, SOS2, SOWAHA, SP100, SPATA20P1, SPG11, SPRYD7, SSH2, SSX3, STIM2, STK4, SUFU, SYNE2, TASOR, TBC1D32, TCEAL5, TCP11L2, TET2, TIGD1,
TIGD3, TLR1, TMEM14EP, TMEM154, TMEM182, TPRKB, TPTE2P1, TRIM67, TRIP11, TTBK2, TUT4, TUT7, TVP23C-CDRT4, USF3, USP15, USP34, USP49, UTRN, VCPIP1, VPS13B, VPS13C, WDFY1, WDR17, WDR48, WDR82,
XRN1, XYLT1, YBX1P6, YWHAEP1, Z83313.1, ZBTB37, ZC3H6, ZFYVE28, ZNF117, ZNF281, ZNF292, ZNF37BP, ZNF431, ZNF445, ZNF486, ZNF506, ZNF528, ZNF562, ZNF620, ZNF621, ZNF791, ZNF793, ZNF844, ZNF891
